# gga-miR-1570

Organism: Gallus gallus
Source: miRDB v6.0
Method: targets predicted by MirTarget, scored from 50 to 100; a score above 80 is most likely real

Predicted targets, score 80 to 90 (16):
CCDC170, CCR7, DKK3, DNAJC16, KICS2, LIG3, LOC425623, PKP2, RAD51B, RALB, SF3B3, SLC2A5, SSR2, TMEM170B, TMEM43, XBP1

Predicted targets, score 90 to 100 (5):
BEND3, DVL2, MGAT3, MPLKIP, UBE2H

Transcript models since retired from RefSeq, score 80 or more (10):
- XM_015291565
- XM_015287339
- XM_015278205
- XM_004943394
- XM_015284547
- XM_015291567
- XM_015285185
- XM_015285179
- XM_417596
- XM_015285194
